autosomal recessive intellectual developmental disorder 44
Xenopus laevis, Alliance of Genome Resources disease annotations

An autosomal recessive intellectual developmental disorder that has material basis in homozygous mutation in the METTL23 gene on chromosome 17q25.

Identifier: DOID:0081208
Synonyms: INTELLECTUAL DISABILITY, AUTOSOMAL RECESSIVE 44; mental retardation, autosomal recessive 44; METTL23-RELATED CONDITION; MRT44
Parent terms: is a autosomal recessive intellectual developmental disorder
Evidence codes: IEA electronic annotation

Associated genes (1):
- mettl23.S (methyltransferase 23, arginine S homeolog): implicated via orthology, IEA based on METTL23 (Hsa)
